microRNA set: NK T cell proliferation (GO:0001866)
Species: Mus musculus
Database: miEAA, GO Annotations indirect mature

microRNAs (6):
mmu-let-7c-5p mmu-miR-122-5p mmu-miR-449a-5p mmu-miR-451a mmu-miR-709 mmu-miR-712-5p
